Organism: Mus musculus
Source: Mouse Genome Informatics, Mammalian Phenotype annotations of single-gene genotypes

Genes whose perturbation gives this phenotype (47):
- Myh10 (myosin, heavy polypeptide 10, non-muscle): Myh10<tm3.1Rsad>/Myh10<tm3.1Rsad> PMID:24825879
- Foxp3 (forkhead box P3): Foxp3<sf>/Y PMID:2053595
- Xpnpep1 (X-prolyl aminopeptidase (aminopeptidase P) 1, soluble): Xpnpep1<tm1a(KOMP)Wtsi>/Xpnpep1<tm1a(KOMP)Wtsi>
- Med1 (mediator complex subunit 1): Med1<tm1Jkr>/Med1<tm1Jkr> PMID:11724781
- Cyp11a1 (cytochrome P450, family 11, subfamily a, polypeptide 1): Cyp11a1<tm1b(EUCOMM)Hmgu>/Cyp11a1<tm1b(EUCOMM)Hmgu>
- Sh3pxd2a (SH3 and PX domains 2A): Sh3pxd2a<tm1b(EUCOMM)Wtsi>/Sh3pxd2a<tm1b(EUCOMM)Wtsi>
- Fut8 (fucosyltransferase 8): Fut8<em1(IMPC)Wtsi>/Fut8<em1(IMPC)Wtsi>
- Gnmt (glycine N-methyltransferase): Gnmt<tm1Ymac>/Gnmt<tm1Ymac> PMID:17937387
- Gas2l2 (growth arrest-specific 2 like 2): Gas2l2<tm1a(KOMP)Wtsi>/Gas2l2<tm1a(KOMP)Wtsi>
- Rb1 (RB transcriptional corepressor 1): Rb1<tm1Brd>/Rb1<tm1Brd> PMID:1406932; Rb1<tm1Mlh>/Rb1<tm1Mlh> PMID:1406937; Rb1<tm2Mlh>/Rb1<tm2Mlh> PMID:1406937
- Zmynd11 (zinc finger, MYND domain containing 11): Zmynd11<em1(IMPC)Wtsi>/Zmynd11<em1(IMPC)Wtsi>
- Ehbp1l1 (EH domain binding protein 1-like 1): Ehbp1l1<tm1a(EUCOMM)Wtsi>/Ehbp1l1<tm1a(EUCOMM)Wtsi>
- Trim37 (tripartite motif-containing 37): Trim37<Gt(RRO307)Byg>/Trim37<Gt(RRO307)Byg> PMID:27044324
- Slc20a1 (solute carrier family 20, member 1): Slc20a1<tm1.2Lbek>/Slc20a1<tm1.2Lbek> PMID:20161774
- Map2k4 (mitogen-activated protein kinase kinase 4): Map2k4<tm1Lizon>/Map2k4<tm1Lizon> PMID:9618507
- Coro1c (coronin, actin binding protein 1C): Coro1c<tm1a(KOMP)Wtsi>/Coro1c<tm1a(KOMP)Wtsi>
- Tcf7l2 (transcription factor 7 like 2, T cell specific, HMG box): Tcf7l2<tm1a(EUCOMM)Wtsi>/Tcf7l2<tm1a(EUCOMM)Wtsi>
- Pthlh (parathyroid hormone-like peptide): Pthlh<tm1a(KOMP)Wtsi>/Pthlh<tm1a(KOMP)Wtsi>
- Atp11a (ATPase, class VI, type 11A): Atp11a<tm1a(KOMP)Wtsi>/Atp11a<tm1a(KOMP)Wtsi>
- Rundc1 (RUN domain containing 1): Rundc1<tm1b(EUCOMM)Wtsi>/Rundc1<tm1b(EUCOMM)Wtsi>
- Ssr2 (signal sequence receptor, beta): Ssr2<tm1b(EUCOMM)Wtsi>/Ssr2<tm1b(EUCOMM)Wtsi>
- Brd2 (bromodomain containing 2): Brd2<em1(IMPC)Wtsi>/Brd2<em1(IMPC)Wtsi>
- Cfap53 (cilia and flagella associated protein 53): Cfap53<em1(IMPC)Wtsi>/Cfap53<em1(IMPC)Wtsi>
- Spta1 (spectrin alpha, erythrocytic 1): Spta1<sph>/Spta1<sph> PMID:14451913
- Adcy9 (adenylate cyclase 9): Adcy9<tm1b(EUCOMM)Wtsi>/Adcy9<tm1b(EUCOMM)Wtsi>
- Prrc2b (proline-rich coiled-coil 2B): Prrc2b<tm1a(EUCOMM)Wtsi>/Prrc2b<tm1a(EUCOMM)Wtsi>
- Nxn (nucleoredoxin): Nxn<tm1b(EUCOMM)Wtsi>/Nxn<tm1b(EUCOMM)Wtsi>
- Mybphl (myosin binding protein H-like): Mybphl<tm1b(KOMP)Wtsi>/Mybphl<tm1b(KOMP)Wtsi>
- Exoc3l2 (exocyst complex component 3-like 2): Exoc3l2<tm1b(KOMP)Wtsi>/Exoc3l2<tm1b(KOMP)Wtsi>
- Setd5 (SET domain containing 5): Setd5<tm1a(EUCOMM)Wtsi>/Setd5<+>
- Actn4 (actinin alpha 4): Actn4<tm1a(EUCOMM)Wtsi>/Actn4<tm1a(EUCOMM)Wtsi>
- Jarid2 (jumonji and AT-rich interaction domain containing 2): Jarid2<jumonji>/Jarid2<jumonji> PMID:9376320
- Hgf (hepatocyte growth factor): Hgf<tm1Cbm>/Hgf<tm1Cbm> PMID:7854452
- Ltap1 (lipid transport auxiliary protein 1): 4933434E20Rik<tm1a(EUCOMM)Wtsi>/4933434E20Rik<tm1a(EUCOMM)Wtsi>
- Mtf1 (metal response element binding transcription factor 1): Mtf1<tm1Wsc>/Mtf1<tm1Wsc> PMID:15226267
- Kifbp (kinesin family binding protein): Kifbp<tm1a(KOMP)Wtsi>/Kifbp<tm1a(KOMP)Wtsi>
- Acvrl1 (activin A receptor, type II-like 1): Acvrl1<tm1Enl>/Acvrl1<+> PMID:12588795
- Jak1 (Janus kinase 1): Jak1<M1Mhda>/Jak1<+> PMID:23791841
- Rpgrip1l (Rpgrip1-like): Rpgrip1l<tm1a(EUCOMM)Wtsi>/Rpgrip1l<tm1a(EUCOMM)Wtsi>
- Smg9 (SMG9 nonsense mediated mRNA decay factor): Smg9<tm1b(EUCOMM)Wtsi>/Smg9<tm1b(EUCOMM)Wtsi>
- H13 (histocompatibility 13): H13<tm1b(KOMP)Wtsi>/H13<tm1b(KOMP)Wtsi>
- Met (met proto-oncogene, receptor tyrosine kinase): Met<tm1Kln>/Met<tm1Kln> PMID:11430831; Met<tm2Kln>/Met<tm2Kln> PMID:11430831
- Hspg2 (perlecan (heparan sulfate proteoglycan 2)): Hspg2<tm1Ref>/Hspg2<tm1Ref> PMID:12142349
- Creld2 (cysteine-rich with EGF-like domains 2): Creld2<tm1.1Emass>/Creld2<tm1.1Emass> PMID:34549824
- Capza2 (capping actin protein of muscle Z-line subunit alpha 2): Capza2<tm1b(KOMP)Wtsi>/Capza2<tm1b(KOMP)Wtsi>
- Dbn1 (drebrin 1): Dbn1<tm1b(KOMP)Wtsi>/Dbn1<tm1b(KOMP)Wtsi>
- Npc1 (NPC intracellular cholesterol transporter 1): Npc1<tm1Tacf>/Npc1<tm1Tacf> PMID:28167839

Phenotype: dilated liver sinusoidal space
the luminal space of one or more liver sinusoids is increased in volume or area
Identifier: MP:0000602
Synonyms: dilated liver sinusoidal spaces; enlarged hepatic sinusoidal space; enlarged hepatic sinusoidal spaces; hepatic sinusoidal dilation; increased liver sinusoidal space size; liver sinusoidal space dilation
Parent terms: is a abnormal liver sinusoid morphology
